Organism: Homo sapiens
Source: Rat Genome Database disease ontology annotations
Evidence codes: IAGP association of genotype and phenotype

Genes annotated directly (1):
- NDUFA8 (NADH:ubiquinone oxidoreductase subunit A8): IAGP from ClinVar; IAGP from OMIM; IAGP from ClinVar PMID:25741868

Disease: limbic encephalitis
An encephalitis that is characterized by subacute onset of short-term memory deficits, seizures or psychiatric symptoms located in the medial temporal lobes.
Identifier: DOID:0080741
Synonyms: autoimmune limbic encephalitis; paraneoplastic limbic encephalitis
Parent terms: is a autoimmune disease of central nervous system; is a primary immunodeficiency disease; is a Central Nervous System Viral Diseases; is a Nervous System Paraneoplastic Syndromes; is a encephalitis
